Organism: Homo sapiens
Source: GenCC gene-disease validity submissions

Genes (1):
- MYOT (myotilin): strong (autosomal dominant, Labcorp Genetics (formerly Invitae)) PMID:10958653 PMID:12499399; strong (autosomal dominant, PanelApp Australia) PMID:10958653 PMID:15111675; supportive (autosomal dominant, Orphanet) PMID:15111675 PMID:16793270

Disease: myofibrillar myopathy 3
Identifier: MONDO:0012215
